microRNA set: Amz2
Species: Mus musculus
Database: miEAA, miRTarBase mature

microRNAs (1):
- mmu-miR-19b-3p
